pirna metabolic process
Homo sapiens, Harmonizome dataset GO Biological Process Annotations 2015

The chemical reactions and pathways involving piRNAs, Piwi-associated RNAs, a class of 24- to 30-nucleotide RNA derived from repeat or complex DNA sequence elements and processed by a Dicer-independent mechanism. (Gene Ontology, GO_0034587)

Link: http://amigo.geneontology.org/amigo/term/GO:0034587
Set type: biological process

Genes (28):
HENMT1, POLR2H, ASZ1, POLR2G, TDRD1, DDX4, POLR2D, POLR2B, POLR2E, PIWIL1, MAEL, MYBL1, POLR2A, PIWIL4, TDRD12, POLR2F, TDRD6, MOV10L1, FKBP6, POLR2C, TDRKH, POLR2J, PIWIL2, PLD6, POLR2L,
TDRD9, POLR2K, POLR2I
